WDR90 (Homo sapiens): relations recorded in MSigDB transcription factor motif sets

WDR90 has its expression controlled by ELK1; MAZ; MYB; RFX1; TCF3.